# GOMF_INTRAMOLECULAR_OXIDOREDUCTASE_ACTIVITY

Organism: Mus musculus
Source: MSigDB 2026.2.Mm, GO molecular function

intramolecular oxidoreductase activity

Members (59):
- Creld1 (cysteine-rich with EGF-like domains 1)
- Creld2 (cysteine-rich with EGF-like domains 2)
- Cyp2s1 (cytochrome P450, family 2, subfamily s, polypeptide 1)
- Dct (dopachrome tautomerase)
- Ddt (D-dopachrome tautomerase)
- Ebp (EBP cholestenol delta-isomerase)
- Ebpl (emopamil binding protein-like)
- Ech1 (enoyl coenzyme A hydratase 1, peroxisomal)
- Echs1 (enoyl Coenzyme A hydratase, short chain, 1, mitochondrial)
- Eci1 (enoyl-Coenzyme A delta isomerase 1)
- Eci2 (enoyl-Coenzyme A delta isomerase 2)
- Eci3 (enoyl-Coenzyme A delta isomerase 3)
- Ehhadh (enoyl-Coenzyme A, hydratase/3-hydroxyacyl Coenzyme A dehydrogenase)
- Enox1 (ecto-NOX disulfide-thiol exchanger 1)
- Erp44 (endoplasmic reticulum protein 44)
- Fahd1 (fumarylacetoacetate hydrolase domain containing 1)
- Fahd2a (fumarylacetoacetate hydrolase domain containing 2A)
- Gpi1 (glucose-6-phosphate isomerase 1)
- Gpx7 (glutathione peroxidase 7)
- Gpx8 (glutathione peroxidase 8 (putative))
- Gsta1 (glutathione S-transferase, alpha 1 (Ya))
- Gsta2 (glutathione S-transferase, alpha 2 (Yc2))
- Gsta3 (glutathione S-transferase, alpha 3)
- Gsta5 (glutathione S-transferase alpha 5)
- Hpgds (hematopoietic prostaglandin D synthase)
- Hsd3b1 (hydroxy-delta-5-steroid dehydrogenase, 3 beta- and steroid delta-isomerase 1)
- Hsd3b2 (hydroxy-delta-5-steroid dehydrogenase, 3 beta- and steroid delta-isomerase 2)
- Hsd3b3 (hydroxy-delta-5-steroid dehydrogenase, 3 beta- and steroid delta-isomerase 3)
- Hsd3b4 (hydroxy-delta-5-steroid dehydrogenase, 3 beta- and steroid delta-isomerase 4)
- Hsd3b5 (hydroxy-delta-5-steroid dehydrogenase, 3 beta- and steroid delta-isomerase 5)
- Hsd3b6 (hydroxy-delta-5-steroid dehydrogenase, 3 beta- and steroid delta-isomerase 6)
- Hsd3b9 (hydroxy-delta-5-steroid dehydrogenase, 3 beta- and steroid delta-isomerase 9)
- Idi1 (isopentenyl-diphosphate delta isomerase)
- Idi2 (isopentenyl-diphosphate delta isomerase 2)
- Itgb3 (integrin beta 3)
- Mif (macrophage migration inhibitory factor (glycosylation-inhibiting factor))
- Mpi (mannose phosphate isomerase)
- Mri1 (methylthioribose-1-phosphate isomerase 1)
- P4hb (prolyl 4-hydroxylase, beta polypeptide)
- Pdia2 (protein disulfide isomerase associated 2)
- Pdia3 (protein disulfide isomerase associated 3)
- Pdia4 (protein disulfide isomerase associated 4)
- Pdia5 (protein disulfide isomerase associated 5)
- Pdia6 (protein disulfide isomerase associated 6)
- Pdilt (protein disulfide isomerase-like, testis expressed)
- Ptgds (prostaglandin D2 synthase (brain))
- Ptges (prostaglandin E synthase)
- Ptges2 (prostaglandin E synthase 2)
- Ptges3 (prostaglandin E synthase 3)
- Ptges3l (prostaglandin E synthase 3 like)
- Ptgis (prostaglandin I2 (prostacyclin) synthase)
- Qsox1 (quiescin Q6 sulfhydryl oxidase 1)
- Rpia (ribose 5-phosphate isomerase A)
- Tbxas1 (thromboxane A synthase 1, platelet)
- Tmx1 (thioredoxin-related transmembrane protein 1)
- Tmx3 (thioredoxin-related transmembrane protein 3)
- Tpi1 (triosephosphate isomerase 1)
- Txndc2 (thioredoxin domain containing 2 (spermatozoa))
- Txndc5 (thioredoxin domain containing 5)

Exact source: GO:0016860
